Organism: Xenopus tropicalis
Source: Alliance of Genome Resources disease annotations
Evidence codes: IEA electronic annotation

Associated genes (3):
- sptbn1 (spectrin, beta, non-erythrocytic 1): implicated via orthology, IEA based on Sptbn1 (Mmu)
- kcnq1 (potassium channel, voltage gated KQT-like subfamily Q, member 1): implicated via orthology, IEA based on Kcnq1 (Mmu)
- cdknx (cyclin-dependent kinase inhibitor xic1): implicated via orthology, IEA based on CDKN1C (Hsa), Cdkn1c (Mmu)

Disease: Beckwith-Wiedemann syndrome
A syndrome characterized by overgrowth (macrosomia), an increased risk of childhood cancer and congenital malformations.
Identifier: DOID:5572
Synonyms: AUTOSOMAL DOMINANT KCNQ1-RELATED DISEASE; BWS; EMG Syndrome; EMG Syndromes; Exomphalos-Macroglossia-Gigantism Syndrome; KCNQ1-RELATED CONDITION
Parent terms: is a chromosomal disease; is a syndrome; is a Multiple Abnormalities
